GO term: male genitalia development
Species: Caenorhabditis elegans
Database: Gene Ontology annotations
Description: The process whose specific outcome is the progression of the male genitalia over time, from its formation to the mature structure.
Identifier: GO:0030539
Synonyms: male genital development
Parent terms: is a genitalia development; is a reproductive system development; part of male sex differentiation
Child terms with annotated genes: male genitalia morphogenesis (27)
Aspect: biological process
Evidence codes: IMP mutant phenotype

Genes annotated directly (5):
- let-23 (Receptor tyrosine-protein kinase let-23;receptor protein-tyrosine kinase): involved in, IMP PMID:7607066
- lin-3 (EGF-like domain-containing protein;Protein lin-3): involved in, IMP PMID:7607066
- sem-5 (Sex muscle abnormal protein 5): involved in, IMP PMID:7607066
- smg-1 (Serine/threonine-protein kinase smg-1): involved in, IMP PMID:2583479
- smg-4 (UPF3 domain-containing protein): involved in, IMP PMID:2583479

Further genes annotated to more specific terms (27):
pdi-3, eff-1, grd-1, mab-21, smp-1, grd-8, hpl-2, mab-20, grd-2, wrt-4, ptr-18, ptr-2, mab-5, ptr-4, sin-3, sma-3, plx-1, ptr-1, smp-2, qua-1, ptr-20, grd-9, sma-2, lin-29, wrt-1,
hum-5, ptr-23
